microRNA set: FAM83G
Species: Homo sapiens
Database: miEAA, miRTarBase mature

microRNAs (61):
- hsa-miR-4306
- hsa-miR-6859-5p
- hsa-miR-3125
- hsa-miR-3916
- hsa-miR-7976
- hsa-miR-5192
- hsa-miR-7854-3p
- hsa-miR-4750-3p
- hsa-miR-6831-5p
- hsa-let-7e-5p
- hsa-miR-4515
- hsa-miR-4644
- hsa-miR-1269a
- hsa-miR-3529-5p
- hsa-miR-4458
- hsa-miR-4732-3p
- hsa-miR-4740-5p
- hsa-miR-5009-5p
- hsa-let-7i-5p
- hsa-miR-548s
- hsa-miR-6846-3p
- hsa-let-7g-5p
- hsa-miR-222-3p
- hsa-miR-92a-3p
- hsa-miR-19a-5p
- hsa-miR-588
- hsa-miR-4701-5p
- hsa-miR-6872-3p
- hsa-miR-505-5p
- hsa-miR-4529-5p
- hsa-miR-4524b-3p
- hsa-let-7c-5p
- hsa-miR-3148
- hsa-miR-2052
- hsa-miR-4435
- hsa-miR-4520-2-3p
- hsa-miR-3187-3p
- hsa-miR-7850-5p
- hsa-let-7f-5p
- hsa-miR-6775-3p
- hsa-miR-8058
- hsa-miR-6134
- hsa-let-7a-5p
- hsa-miR-19b-2-5p
- hsa-miR-744-5p
- hsa-miR-1291
- hsa-miR-4529-3p
- hsa-miR-320a-3p
- hsa-miR-19b-1-5p
- hsa-miR-1269b
- hsa-miR-6859-3p
- hsa-miR-873-5p
- hsa-miR-1294
- hsa-let-7d-5p
- hsa-miR-379-5p
- hsa-miR-4500
- hsa-miR-1288-3p
- hsa-miR-185-5p
- hsa-let-7b-5p
- hsa-miR-98-5p
- hsa-miR-3927-3p
